Organism: Homo sapiens
Source: Harmonizome dataset Biocarta Pathways
Set type: pathway
Association: protein-pathway associations from curated pathways
Measurement: association by literature curation

Genes (14):
EIF1AX EIF2S1 EIF2S2 EIF2S3 EIF3A EIF4A1 EIF4A2 EIF4E EIF4G1 EIF4G2 EIF4G3 EIF5 EIF5B EIF6

Gene set: eukaryotic protein translation
Link: http://cgap.nci.nih.gov/Pathways/BioCarta/h_eifPathway
